# NCIH1930 LUNG

Organism: Homo sapiens
Source: Enrichr library Cancer Cell Line Encyclopedia
Set type: genes highly expressed in a cancer cell line relative to other lines
Resource: https://portals.broadinstitute.org/ccle/home

Genes (310):
NELL2, LOC100128840, NALF1, LINC01816, DPF1, LHX2, RNF212, GALNT16, EOMES, PEG3-AS1, SHANK1, MAGEC2, CRISP2, CCDC177, RFX4, SORCS3, DRAXIN, DLX1, DYNC1I1, DLX6, MTURN, SYT6, GAD1, LRRTM1, RTN1,
TAFA4, TMEM108, RND2, SLC35F1, PNMA3, SNAP91, SOX3, CCDC171, ELAVL4, CCDC148, SAP25, ABCA17P, LRRC10B, DBIL5P, ASCL1, DDX25, ST8SIA3, RUNDC3B, PAK5, NECAB2, DNALI1, GRM3, MAGEE2, HOXD11, FRRS1L,
ADGRV1, TMEM74, CIMIP1, C9orf72, RIBC2, RGS22, PAK3, GRIP1, ATG9B, TUBA3C, CNTN4, KCNC1, NEFH, CTXN1, SLC32A1, TEKT3, INSM1, OR3A1, SEPTIN3, DDX53, CCKBR, DPP6, CRYBA2, CER1, LOC255167,
PTPRO, KCNB1, SH3GL2, CALCB, PRSS50, MORC2-AS1, CCNB3, ERC2, NECAB1, KCNA6, ZNF835, PLCXD3, CLIC6, ZSCAN10, ZNF48, ELAVL2, ZCCHC12, MIAT, ZBTB8B, CHL1, CCDC184, ST6GAL2, CHST9, CPNE4, FOXA3,
CDHR3, YAF2, SEZ6L, DOK6, RUNDC3A, NACAD, NOVA1, STMN2, GPR171, PIANP, KCNA1, MTUS2, FOXA2, SSX5, KCNK10, LOC148824, GPRASP3, KCNA4, CHRM5, CRMP1, C12orf60, IFT70B, PHYHIPL, RAB3C, ELSPBP1,
HMX2, NR2E1, ZIM2, LOC100130155, ENHO, SYT9, CTNNA2, C3orf80, CHGB, PLEKHA8P1, GPR83, SOX1, ARHGEF26-AS1, ZIC3, BRSK2, CDK5R2, CTCFL, NR0B1, BHLHE22, NHEG1, LOC147670, MAGEA10, ERICH5, TRAF3IP2-AS1, TEKT2,
GXYLT1, ASB4, MS4A8, TDRD5, SLCO5A1, RASIP1, FGF14, SYN1, PDZD4, DPP10, CEP131, AMER2, PRAMEF12, ZMAT4, TAFA1, ADD2, KRABD2, STAG3, PASD1, GADD45G, MAGEB2, TTBK1, LOC386597, MAPK8IP1, TMEM178A,
SHISA7, MGC2889, DIRAS2, TAFA5, IZUMO2, MAP6, PEG3, KIT, ACVR1C, TMEM31, RADIL, POU4F2, SYT5, NELL1, ARID2, RYR3, MAGEL2, XKR4, MPPED2, SPAG6, SPAG11B, MARCHF1, SBK1, LOH12CR2, GLT1D1,
PRSS30P, DCHS1, CELF5, WNK3, KIF5C, HRH3, LOC100379224, FBLL1, DPYSL5, SSX1, ERO1B, LOC389023, FNDC5, CACNA1B, SEC14L5, INTS4P1, ATP8A2, C1orf21, MARCHF11, PAQR3, LOC92659, TEX14, GALNT8, DMRT3, FSD1L,
HSPA1L, RIC3, DDC, BORCS5, GPC2, LOC100507468, CCM2L, CCDC181, TTC29, HCN3, CADPS, ENPP6, AMBN, EFCAB6, B4GALNT4, PTPRN, CHL1-AS2, ST18, TIGD3, LARGE2, MAP6D1, SSX3, TMEM132E, FRY-AS1, EBF3,
DLX5, CFAP91, RASGEF1B, FRS3, PNMA8B, PENK, SLC12A5, CCDC87, LOC100303728, NEB, LINC00261, DLK1, OR2L13, TTC9B, KIF5A, CFAP210, MAGEA1, ADCY8, TCAM1P, GHRH, CACNG3, RAI2, PRR18, CCDC34, MAGEA11,
MAGEC1, SLC35D3, POPDC1-AS1, CTNND2, LOC441601, ELAVL3, FGF12, ACTL6B, TCEAL2, LOC283481, NLRP5, RIMKLA, WIF1, HOXD3, RPAP3, LGALS14, GCK, HOXD8, LOC145837, ARHGAP19-SLIT1, SLC35F4, COG6, CA10, PRDM13, UBE2QL1,
VIP, DLX2, RBFOX1, ZCRB1, PDZRN4, RIC8B, ST8SIA5, DLL3, DCLK1, DENND11
